GO term: L-phenylalanine transmembrane transporter activity
Species: Escherichia coli K-12
Database: Gene Ontology annotations
Description: Enables the transfer of L-phenylalanine from one side of a membrane to the other. L-phenylalanine is 2-amino-3-phenylpropanoic acid.
Identifier: GO:0015192
Synonyms: L-phenylalanine permease activity
Parent terms: is a aromatic amino acid transmembrane transporter activity; is a L-amino acid transmembrane transporter activity
Aspect: molecular function
Evidence codes: IBA biological aspect of ancestor; IDA direct assay; IMP mutant phenotype

Genes annotated directly (4):
- livM (branched chain amino acid/phenylalanine ABC transporter membrane subunit LivM): enables, IDA PMID:14702302
- aroP (aromatic amino acid:H(+) symporter AroP): enables, IDA PMID:4919744; IMP PMID:9150230
- livG (branched chain amino acid/phenylalanine ABC transporter ATP binding subunit LivG): enables, IDA PMID:14702302; IBA
- livH (branched chain amino acid/phenylalanine ABC transporter membrane subunit LivH): enables, IDA PMID:14702302; IBA
